# FLII

Organism: Homo sapiens
Source: Harmonizome dataset NURSA Protein-Protein Interactions
Set type: interacting protein
Association: protein-protein associations by co-occurrence of proteins in complexes recovered using IP-MS
Measurement: protein complex by immuno-precipitation followed by mass spectrometry

flightless I homolog (Drosophila). This gene encodes a protein with a gelsolin-like actin binding domain and an N-terminal leucine-rich repeat-protein protein interaction domain. The protein is similar to a Drosophila protein involved in early embryogenesis and the structural organization of indirect flight muscle. The gene is located within the Smith-Magenis syndrome region on chromosome 17. [provided by RefSeq, Jul 2008] (NCBI Entrez Gene Database, 2314)

Genes (2):
LRRFIP1, LRRFIP2

Link: http://www.ncbi.nlm.nih.gov/gene/2314
